Organism: Homo sapiens
Source: Harmonizome dataset Phosphosite Textmining Biological Term Annotations
Set type: biological term
Association: protein-biological term associations by occurrence of biological term in abstracts of publications describing phosphosite on protein
Measurement: association by text-mining

Genes (655):
ABCA1, MAPK1, CPEB1, GLIS2, ENOSF1, CD3G, AKT1, ABCF1, FYB1, IRF8, LPCAT1, HNRNPK, NBN, ARHGAP33, ARRB2, LAT, EIF4G1, WAS, GRIK2, TLR4, WIPF1, HNF4A, GPSM3, HSF1, TBX21,
FCGR2B, SRC, PDGFRB, FDX1, OPRM1, AICDA, EPHA4, CHRNA4, PRKRA, CDC25A, SYNGAP1, NEDD4L, LIMK1, MBP, ASIC3, GRK5, PIP4K2A, ZFP36, SNAP25, CRYAA, TJP2, CTNND1, STMN1, CFTR, KARS1,
MAP2K6, SLC18A3, BACE1, RGCC, ICAM3, EEF2, MAPK9, DCX, HOXA10, NMNAT1, NR2C1, PRKD1, TIE1, GJA1, DUOX1, LAT2, TGFBR2, ALOX5, POLR2A, DAXX, RPS3, SMTNL1, TRPV5, JAK1, SP1,
CEBPA, ITGB1, LASP1, GABRG2, RAPGEF1, CD200R1, SFN, CD5, ANP32B, EIF2B5, FMR1, PRL, S100A11, EIF3F, H3C2, NGEF, PPP1R2, H3-3A, CD4, ZC3HC1, CNGB1, MAPKAPK5, GNA15, PTS, LPXN,
VASP, WWOX, SH2B3, IRS1, BRAF, NTRK1, PIN1, ITK, RPH3A, BAD, IRX2, PLA2G4A, PI4KB, AIMP1, LIFR, FYN, CCND1, NR1I2, ACLY, CAMK2A, PTEN, RIMS1, NOS3, NFKB1, EGFR,
PRKCI, PIK3R1, PPP1R14B, MARS1, DLGAP5, GPAM, TPH1, CAD, TGM2, ADRB3, H1-1, GUCY1A1, RAP1B, IL9R, CASK, MSN, TRPC6, RAD17, PLN, DGKA, FLNA, CYP19A1, SPR, HDAC5, AKT2,
USF1, GRIA4, KCND2, ATM, TP53, FEN1, SDC3, PCBP2, DAB1, RACK1, GSK3B, IGF1R, OPTN, ESR1, SGK1, MYL12B, PRKAA1, EIF2AK2, CRKL, PAM, STK11, LCP2, APLP2, ICAM1, EMD,
PPARGC1A, IREB2, EEF2K, TOB1, RIOK2, STK39, GCM1, CREB1, VTN, SRF, PRKAR2B, RRN3, PTPRA, RARA, TFAP2A, SDC1, NFE2L2, FLT3, CNGA1, CASP9, DNMT1, ANKRD6, RIGI, PDE4D, GCH1,
PLCG1, PTPN6, KIR3DL1, RBPJ, NFKBIA, CTNNB1, CDC25C, AKT1S1, IL2RB, UPF1, JUN, MAF, TFEB, ETS2, FLT1, RUNX2, DPM1, FES, PTGIR, ESR2, PXN, PHB2, GPI, STAT5B, TLR3,
CDK5R1, PDE4A, AVPR2, STAT1, CHUK, CRYAB, ELAVL1, PRLR, PRKCE, GATA4, GRIA1, PRKCH, LDHA, CLDN7, PRKCB, SNAI1, CD300LB, NTRK2, SMYD3, DCC, CAV1, DUT, MDM2, ADD1, TNNI3,
GAB1, RYR1, ADCY2, RPA2, LRATD1, CUL5, CACNG2, IFNGR1, SMC1A, PECAM1, PRKAA2, MPL, NPM1, PPP1CA, BMI1, NR4A2, GRIN1, PRKCA, CHEK2, ACACB, SPTLC1, HDAC9, SLC12A2, NECTIN2, NKX3-1,
RELA, EFNB1, CHEK1, BCR, RB1, MYH10, MAK, KLF1, MECP2, SLC12A5, DYRK1A, WASL, GNB1, CEACAM1, TEK, ELK1, PPP1R14A, TBK1, BRCA1, PYGB, IRF3, EIF2AK4, IL6ST, EPRS1, PSEN1,
FSCB, PAK2, PPARG, RPS6KA5, ATP7B, PTPN12, DDR1, BCL2, DOK1, CNP, EIF4ENIF1, PTK2B, DAPK1, CERT1, RBM4, SORL1, PDGFRA, BAX, CDKN1B, NF2, SSB, GLRB, RPS6, STAR, PITPNB,
MTOR, EIF5, UBE2I, NR5A1, SMAD3, ADAM17, KCNN1, EIF4B, ITGB1BP1, TCF3, HSP90AB1, TLR5, CELF1, KCNA2, DGAT1, LEPR, ADRB2, CELF2, VIM, ABL1, MYL9, PTK2, SLC1A1, NME1, CSF3R,
PPP2CA, HSPA5, RHOA, GATA1, PPP1R3A, CAMK2B, PRKDC, CCNE2, MYOZ2, CD79A, NPHS1, IGFBP3, DRD1, BCAR1, MARCKS, NR5A2, EP300, SREBF2, VAV1, LIMK2, CBL, SMYD2, PRKCD, CTBP2, CAMK2D,
FGFR1, MKNK1, MAP2K3, SDCBP, PELI1, OSBP, STAT5A, NFATC4, IGF2BP1, INSR, ATRIP, CDKN1A, EIF3H, PEA15, BCL10, ACE, CFL1, GATA3, ETS1, GRB10, RGS5, LATS2, CD19, HSPA1A, HTR2C,
TEAD1, DAP3, NOS1, FRS2, ATF4, DOK2, MYH9, TSC2, CACNA1C, VDR, NDRG1, JUND, PFKFB3, H2AX, PHGDH, EIF4E, STAT4, CD28, CAMK2G, MAPK8, TAB2, CDK4, MAP2K7, NCOR2, KCNJ1,
FGR, SEC14L2, EIF6, CTBP1, PLD2, CACNA1B, NEU3, SMPD1, ODC1, GAB2, PEAR1, NCF1, PSEN2, FLI1, LCP1, PCYT1A, AURKA, FOXO3, MITF, SCN2A, CDCA5, KIDINS220, CYP1A1, RXRA, RPL13A,
DGKG, SGK2, RASSF1, EIF2AK3, CIC, SREBF1, H3-3B, SIRPA, EIF2S2, RAF1, IKBKB, OCLN, CD226, TARDBP, CUX1, ERBB2, FLCN, SPI1, HDAC4, KCNN4, SPHK1, CTLA4, IKBKG, SYN1, CIITA,
MAP2K1, MAP3K7, DLG4, PAH, MET, CD1D, GLUL, ATP1A1, REL, FOS, HNRNPC, SGK3, GNA11, ELF4, LPCAT2, SIPA1L1, PPARA, GSK3A, VAV3, DAPP1, MAP2K4, LTA4H, MYC, KRT17, F9,
KIT, PDCD4, NFKB2, FOXO6, CAV2, PPP1R12A, SHC1, AANAT, AQP2, GYS2, AHR, MEF2C, HNRNPA1, SYK, CD6, PDPK1, THOP1, CDK5, AGAP2, GRIA2, APP, HES1, KCNJ11, BMX, PCBP1,
RPS6KA1, FOXP3, KDR, NR3C1, LRP6, TEC, SIK2, CANX, TBC1D4, HSP90AA1, SLC2A4, MAPK3, RPS6KB1, FOXO1, SNCA, ARHGEF7, CTPS2, GRIP1, VDAC1, TPH2, SF3B1, PRKCZ, ZAP70, NACA, BIRC5,
TH, ANXA2, S100A9, RET, BTK, PDX1, NPAT, DEF6, ELK4, DCK, ETV6, GRIN2B, STAT6, GAP43, SRR, LIPE, CHRNA7, TRIM28, PRPH, H3C1, RFC1, HSPB6, JAK2, CDK1, MAP2K2,
POU1F1, PAK1, COL4A3, GFPT1, EEF1A1, RUNX1, WNK1, SCNN1A, ERN1, POLR1G, CACNA1H, PPP2R5D, MME, PBK, PPP1R17, CTPS1, ERBB4, ADCY6, PPP1R3F, PPP1R1B, GHR, MAPT, MAPK14, ATF1, EPOR,
LMTK1, ACACA, CIZ1, PDCL, IGF2R, HDAC7, XIAP, SLC12A3, PGR, ATF2, CD44, MYH2, UBTF, SLC12A1, PFKFB2, FOXG1, EIF4G3, EZR, GUCY2EP, CSF1R, JDP2, SLC9A3, AR, KCNMA1, EIF4EBP1,
SLBP, SOCS3, TOM1L1, GYS1, PRKACA, CSRP2, RYR2, MYF6, DES, HAS2, BCL2L11, KLF5, PLK1, SMAD5, PTPN1, E2F1, NME2, MAP4K1, CSF2RB, VCL, MCM3, FAF1, CEBPB, HDAC2, ABCG2,
TSC1, LCK, EIF2S1, STAT3, CDK2

Set: biosynthesis
The chemical reactions and pathways resulting in the formation of substances; typically the energy-requiring part of metabolism in which simpler substances are transformed into more complex ones. (Gene Ontology, GO_0009058)
